Organism: Homo sapiens
Source: Harmonizome
curated annotations of genes with biological processes

## sodium-dependent phosphate transport
The directed movement of phosphate into, out of or within a cell, or between cells, by means of some agent such as a transporter or pore, by a mechanism dependent upon sodium ions. (Gene Ontology, GO_0044341)
Genes: SLC17A1, SLC17A7, SLC34A1, SLC34A2, SLC34A3

## regulation of endoplasmic reticulum unfolded protein response
Any process that modulates the frequency, rate or extent of endoplasmic reticulum unfolded protein response. (Gene Ontology, GO_1900101)
Genes: BAK1, BAX, ERN1, RACK1, PIK3R1, XBP1

## negative regulation of natural killer cell differentiation involved in immune response
Any process that stops, prevents, or reduces the frequency, rate or extent of natural killer cell differentiation as part of an immune response. (Gene Ontology, GO_0032827)
Genes: PGLYRP1, PGLYRP2, PGLYRP3, PGLYRP4

## regulation of prostaglandin-e synthase activity
Any process that modulates the frequency, rate or extent of prostaglandin-E synthase activity. (Gene Ontology, GO_2000361)
Genes: NOD2

## positive regulation of sodium-dependent phosphate transport
Any process that activates or increases the frequency, rate or extent of sodium-dependent phosphate transport. (Gene Ontology, GO_2000120)
Genes: SLC34A1

## positive regulation of connective tissue growth factor production
Any process that activates or increases the frequency, rate, or extent of connective tissue growth factor production. (Gene Ontology, GO_0032723)
Genes: IL13

## corticospinal tract morphogenesis
Generation of a long process of a pyramidal cell, that carries efferent (outgoing) action potentials from the cell body in cerebral cortex layer V towards target cells in the gray matter of the spinal cord. This axonal process is a member of those that make up the corticospinal tract. (Gene Ontology, GO_0021957)
Genes: BHLHE22, CDH11, EPHA4, FBXO45, PRDM8

## specification of posterior mesonephric tubule identity
The process in which the tubules of the posterior mesonephros acquire their identity. (Gene Ontology, GO_0072169)
Genes: OSR1

## regulation of mesenchymal cell proliferation involved in ureter development
Any process that modulates the frequency, rate or extent of mesenchymal cell proliferation that contributes to the progression of the ureter gland over time. A mesenchymal cell is a cell that normally gives rise to other cells that are organized as three-dimensional masses, rather than sheets. (Gene Ontology, GO_0072199)
Genes: BMP4, SHH, SIX1, TBX18

## negative regulation of vascular endothelial growth factor signaling pathway
Any process that stops, prevents or reduces the frequency, rate or extent of vascular endothelial growth factor signaling pathway. (Gene Ontology, GO_1900747)
Genes: ADGRA2, DAB2IP, HRG, XDH

## regulation of atrial cardiac muscle cell action potential
Any process that modulates the frequency, rate or extent of action potential creation, propagation or termination in an atrial cardiac muscle cell contributing to the regulation of its contraction. This typically occurs via modulation of the activity or expression of voltage-gated ion channels. (Gene Ontology, GO_0098910)
Genes: ANK2, GJA5, RYR2

## negative regulation of tyrosine phosphorylation of stat1 protein
Any process that stops, prevents, or reduces the frequency, rate or extent of the introduction of a phosphate group to a tyrosine residue of a Stat1 protein. (Gene Ontology, GO_0042512)
Genes: PTPN2

## positive regulation of inclusion body assembly
Any process that increases the rate, frequency, or extent of inclusion body assembly. Inclusion body assembly is the aggregation, arrangement and bonding together of a set of components to form an inclusion body. (Gene Ontology, GO_0090261)
Genes: CDC34, CLU, PSMC5

## s-adenosyl-l-methionine transmembrane transport
The directed movement of S-adenosyl-L-methionine across a membrane. (Gene Ontology, GO_1901962)
Genes: SLC25A26

## antigen processing and presentation of endogenous peptide antigen via mhc class i
The process in which an antigen-presenting cell expresses a peptide antigen of endogenous origin on its cell surface in association with an MHC class I protein complex. The peptide antigen is typically, but not always, processed from a whole protein. Class I here refers to classical class I molecules. (Gene Ontology, GO_0019885)
Genes: ABCB5, ERAP1, ERAP2, TAP1, TAP2, TAPBP

## positive regulation of transcription of notch receptor target
The activation of transcription of specific genes as a result of Notch signaling, mediated by the Notch intracellular domain. (Gene Ontology, GO_0007221)
Genes: MAML1, NOTCH1, NOTCH4, RBM15, RBPJ

## gamma-aminobutyric acid metabolic process
The chemical reactions and pathways involving gamma-aminobutyric acid (GABA, 4-aminobutyrate), an amino acid which acts as a neurotransmitter in some organisms. (Gene Ontology, GO_0009448)
Genes: ABAT, ALDH5A1, GAD1, PHGDH, SLC1A3

## metal incorporation into metallo-molybdopterin complex
The incorporation of a metal into a metallo-molybdopterin complex. (Gene Ontology, GO_0042040)
Genes: GPHN

## regulation of type b pancreatic cell proliferation
Any process that modulates the frequency, rate or extent of type B pancreatic cell proliferation. (Gene Ontology, GO_0061469)
Genes: NR1D1

## positive regulation of mda-5 signaling pathway
Any process that activates or increases the frequency, rate or extent of MDA-5 signaling pathway. (Gene Ontology, GO_1900245)
Genes: ANKRD17, DDX60, DHX58, USP17L2

## negative regulation of oligodendrocyte progenitor proliferation
Any process that stops or decreases the rate or extent of oligodendrocyte progenitor proliferation. (Gene Ontology, GO_0070446)
Genes: SIRT2

## retrograde transport, plasma membrane to golgi
The directed movement of substances from the plasma membrane back to the trans-Golgi network, mediated by vesicles. (Gene Ontology, GO_0035526)
Genes: RAB29, RAB43, USP6NL

## positive regulation of presynaptic membrane organization
Any process that activates or increases the frequency, rate or extent of presynaptic membrane organization. (Gene Ontology, GO_1901631)
Genes: LRP4

## prostaglandin transport
The directed movement of prostaglandins into, out of or within a cell, or between cells, by means of some agent such as a transporter or pore. (Gene Ontology, GO_0015732)
Genes: ABCC2, SLCO2A1

## positive regulation of myd88-dependent toll-like receptor signaling pathway
Any process that activates or increases the frequency, rate, or extent of MyD88-dependent toll-like receptor signaling pathway. (Gene Ontology, GO_0034126)
Genes: MOG

## regulation of multivesicular body size involved in endosome transport
Any process that modulates the volume of a multivesicular body as part of the directed movement of substances from endosomes to lysosomes or vacuoles. (Gene Ontology, GO_0010797)
Genes: SNF8

## cd8-positive, alpha-beta t cell differentiation involved in immune response
The process in which an antigenically naive CD8-positive, alpha-beta T cell acquires the specialized features of an effector, regulatory, or memory T cell as part of an immune response. Effector T cells include cells which provide T cell help or exhibit cytotoxicity towards other cells. (Gene Ontology, GO_0002302)
Genes: EOMES, IFNG

## negative regulation by host of symbiont catalytic activity
Any process in which an organism stops, prevents, or reduces the frequency, rate or extent of symbiont enzyme activity. The symbiont is defined as the smaller of the organisms involved in a symbiotic interaction. (Gene Ontology, GO_0052403)
Genes: APCS, PTX3

## convergent extension involved in neural plate elongation
The process of directed cell movement in the neural plate resulting in tissue elongation via intercalation of adjacent cells in an epithelial sheet at the midline, leading to narrowing and lengthening of the neural plate. (Gene Ontology, GO_0022007)
Genes: DVL1, DVL2, VANGL2

## negative regulation of natural killer cell activation
Any process that stops, prevents, or reduces the frequency, rate or extent of natural killer cell activation. (Gene Ontology, GO_0032815)
Genes: MICA, PGLYRP1, PGLYRP2, PGLYRP3, PGLYRP4, RHBDD3


Collection: GO Biological Process Annotations
